Organism: Homo sapiens
Source: DSigDB
Evidence: PubChem bioassay activity

Targets (3):
- AR (androgen receptor): AR Potency (uM) 33.4915 uM
- NFE2L2 (NFE2 like bZIP transcription factor 2): Ratio Potency (uM) 10.5901 uM
- TDP1 (tyrosyl-DNA phosphodiesterase 1): Potency 21.136 uM

Compound: Fananserin
